# mesoderm

Organism: Homo sapiens
Source: Harmonizome dataset TISSUES Curated Tissue Protein Expression Evidence Scores
Set type: tissue
Association: protein-tissue associations by integrating evidence from manual literature curation
Measurement: association by literature curation

Middle of the three germ layers, gives rise to the musculoskeletal, blood, vascular and urinogenital systems, to connective tissue (including that of dermis) and contributes to some glands. (BRENDA Tissue and Enzyme Source Ontology, BTO_0000839)

Genes (437):
ZDHHC17, IFT74, CDK5RAP1, ZNF71, TMEM9, SMAD7, CHMP4A, CETN2, PLAT, NDRG1, MTCH2, STX5, ZNF254, ARF6, ZNF385A, SCARF1, FZD5, BAZ1A, NDUFS5, SETD2, OTUB1, MRPS23, C11orf68, EIF3L, TRMT112,
ORMDL1, ECE1, SDCCAG8, VAMP5, LAMTOR2, PNRC2, CNIH1, TMEM138, KCNIP2, DDAH2, NDUFB6, SEC61G, ENO1, ABI1, SLC7A7, SON, FLVCR2, VOPP1, POP5, MRPS7, AATF, LUC7L2, PIGY, NDUFA3, HACD3,
CD84, OSTC, OSTM1, RANGRF, GNG5, PPP2R5C, CXXC5, TMEM14C, CC2D1B, COQ9, CKLF, ATP5MG, MARCHF2, FGFR1, MPC1, S1PR1, ATP5MF, LTN1, CTDSPL2, RBM8A, TYROBP, AUP1, GINS2, PPHLN1, NIPSNAP3A,
PMPCB, AKAP12, CCRL2, USP39, NDUFB10, VDAC3, STOML2, GPHRB, RAB23, DPH5, RARG, NCF1, ZC3H15, HAVCR2, BTD, AHSA1, ZCCHC7, MRPS18B, ALAS2, ARHGAP25, NT5C3A, ZNF571, LRP8, FARS2, HYPK,
TRAPPC2L, FOXP1, APOM, TFIP11, TNFRSF25, RTCB, PDE4D, ING3, TRMO, PTPN11, ATOH8, TXNDC17, NHP2, MORF4, GOSR1, MYD88, CTBP2, TMEM106A, TMEM258, COPZ1, NSMCE1, AASDH, SEC22B, RRP36, ZC3HC1,
CNOT2, CD68, BABAM1, LAT2, SLC60A2, SCAMP1, HACL1, MRPL33, STYX, CD300LF, TMEM59, MMADHC, MTRES1, ANXA2, ANAPC15, IPO9, ADD2, ITM2A, OSER1, PRSS23, MRPL51, MRPS17, NOS3, GOLGA7, SAE1,
SCFD1, GPSM3, RTN4, RIPK1, FLOT1, BZW2, TNFAIP8, RCL1, PSMA7, FUT7, MPDU1, MYL9, MKRN2, GFI1B, IFT25, TNFSF15, TBC1D7, ASF1A, LTAP1, NUCB1, PRKD2, PPP1R15A, PPBP, SKIL, CYP27A1,
PGD, DYNLRB1, FXYD5, NDUFC2, DAPP1, TRIAP1, METTL2A, CNPY3, HIKESHI, RAN, TNFAIP2, PSMC4, EVI2B, P2RX7, SPAG7, HRH4, PPP1CB, SSU72, PTAFR, MPP1, STAC, LDHA, TESPA1, ZCCHC17, CNIH4,
RFXANK, EIF3K, NDOR1, FADS2, CYLD, PIGP, TNFSF18, ZNF326, KRT7, SCIMP, NACA3P, UQCR10, TMEM230, SDR42E1, MAGOH, MACROH2A1, TBCA, ATRAID, KLHDC3, SIGLEC15, TMEM69, TRAPPC4, SLC12A6, C1GALT1C1, ZRANB1,
NELFCD, FARSB, SERF2, TRAPPC6A, JKAMP, ATP5PD, CUX1, NDUFB1, THYN1, ENG, NACA, ARL4A, ZNF713, TDP2, MRPL18, PAIP2, TRAT1, CLEC7A, MRPL37, ABCB7, GATB, SLMAP, ERG28, GP1BB, CUX2,
MED11, PTPN6, BTK, JAG1, NOP16, CLDND1, ATP6V1G1, NDUFC1, SUPV3L1, EMCN, DCPS, NIP7, PDZD11, CD300A, IL12RB1, IMPA1, RABGAP1, AOAH, MRPL48, TIMM21, RPRD2, NSFL1C, VAMP1, NDUFAF4, CHST2,
MRPL22, MYLK, DGKE, DCAF13, CCDC167, SELE, SLC2A5, FADD, CCND3, VTA1, INIP, FMC1, AHCY, FIBP, FLT1, ARL6IP5, NDUFB2, SELENOK, ZYX, UXT, MS4A7, ORMDL2, ELP5, LYPLA1, KLF12,
TRNT1, SIRPB2, ATP5MJ, LIPA, EIF6, TLE5, PLTP, AMZ2, SMIM24, POMP, SPCS1, CARD8, FYB1, SRRM2, BMAL2, RPL36, DDX27, ADGRE1, COL15A1, TBCK, JTB, CHMP5, TECR, UFC1, ZC3H7A,
HUWE1, ZNF581, ZNF706, VWF, MRPL38, CHST1, CIAO2B, NCF2, MRPL32, MRPL42, VCAM1, CCN2, PRKAA1, VPS4B, ZDBF2, MSRB1, CFLAR, KDR, ANGPT2, ARL1, ANAPC11, SF3A2, HIGD1A, GMFG, FUCA1,
EMC4, NDUFB9, PGS1, FN1, FGF5, AASDHPPT, CCT5, ENTPD1, NDUFA7, PFDN2, ZMYM5, STXBP6, GSKIP, NDST1, MTERF4, MRPL27, HBA2, BRF2, GCDH, NDUFA2, VNN1, RORA, TIMM17B, AHSP, GSTK1,
ITGBL1, TMEM216, E2F6, DIO2, POLR1C, PARP9, UBE2J1, HBA1, AFF4, P4HA3, HERPUD1, COX16, RPL14, NDUFB8, DNAJC8, UBE2E3, KCNMA1, PPA2, VPS26A, PLA2G2D, MTFP1, NOP58, EEF1E1, CFAP263, MTM1,
NLRP3, DDOST, ACE, RNF181, MRPS28, SWAP70, BCL2A1, SARAF, SPRY4, PRPF40A, MMP9, ALG5, ADAM15, CA5A, TCF15, UNC50, BUB1B, MED4, PNISR, PPIF, ESM1, GPHRA, MRPS24, NCF1C, SARNP,
EIF4E2, POLI, RPL26L1, C2orf15, SMC3, CCDC59, ELOA, PHLDA2, SUCNR1, RBM22, COA3, NUDT5
